GO term: mRNA export from nucleus in response to heat stress
Species: Xenopus laevis
Database: Gene Ontology annotations
Description: The directed movement of mRNA from the nucleus to the cytoplasm during a heat stimulus, a temperature stimulus above the optimal temperature for the organism; in particular, a process that enables an organism withstand exposure to temperatures that would otherwise lethally impair poly(A)+ mRNA-nucleus export.
Identifier: GO:0031990
Synonyms: mRNA export from cell nucleus during heat stress
Parent terms: is a mRNA export from nucleus; is a cellular response to heat; is a response to nitrogen compound
Aspect: biological process
Evidence codes: ISS sequence or structural similarity

Genes annotated directly (1):
- tpr.S (translocated promoter region, nuclear basket protein S homeolog): acts upstream of or within, ISS
